Organism: Homo sapiens
Source: Enrichr library BioPlex 2017
Set type: proteins that physically interact with the named protein or belong to its complex
Resource: http://bioplex.hms.harvard.edu/

Genes (14):
- CPNE5 (copine 5)
- CTBP1 (C-terminal binding protein 1)
- GATAD2A (GATA zinc finger domain containing 2A)
- GATAD2B (GATA zinc finger domain containing 2B)
- HDAC1 (histone deacetylase 1)
- HSFY1 (heat shock transcription factor Y-linked 1)
- IKZF1 (IKAROS family zinc finger 1)
- MBD3L1 (methyl-CpG binding domain protein 3 like 1)
- PHF20L1 (PHD finger protein 20 like 1)
- RBBP7 (RB binding protein 7, chromatin remodeling factor)
- SNRNP27 (small nuclear ribonucleoprotein U4/U6.U5 subunit 27)
- ZNF219 (zinc finger protein 219)
- ZNF524 (zinc finger protein 524)
- ZNF581 (zinc finger protein 581)

Set: CHD4
